# LINC01535 (long independently transcribed non-coding RNA 1535)

Organism: Homo sapiens
Source: LncTarD

Positively regulated targets (3):
- BMP2 (bone morphogenetic protein 2): Osteoporosis, sponge, cell differentiation(+); PMID 33174047
- KCNC4 (potassium voltage-gated channel subfamily C member 4): Osteosarcoma, ceRNA(miR-214-3p), cell growth(+);cell migration(+);cell invasion(+); PMID 32753970
- EZH2 (enhancer of zeste 2 polycomb repressive complex 2 subunit): Cervical cancer, ceRNA(miR-214), cell invasion(+);apoptosis process(+);cell growth(+);tumorigenesis(+); PMID 31273925

Negatively regulated targets (1):
- miR-761: Colorectal cancer, sponge, cell proliferation(+);cell invasion(+);cancer progression(+);chemosensitivity(-); PMID 33986850
